asphyxiating thoracic dystrophy 3
Homo sapiens, GenCC gene-disease validity submissions

Identifier: MONDO:0013127

Genes (1):
- DYNC2H1 (dynein cytoplasmic 2 heavy chain 1): definitive (autosomal recessive, Ambry Genetics); definitive (autosomal recessive, ClinGen) PMID:16061793 PMID:19361615; strong (autosomal recessive, Labcorp Genetics (formerly Invitae)) PMID:23339108; supportive (autosomal recessive, Orphanet) PMID:27925158; 2 more
